Set: regulation of ubiquitin-protein transferase activity (GO:0051438)
Species: Drosophila melanogaster
Database: FlyEnrichr library GO Biological Process GeneRIF
Set type: genes linked to the term through PubMed papers that mention both

Genes (22):
- 192347
- 34884
- aPKC (atypical protein kinase C)
- Ask1 (Apoptotic signal-regulating kinase 1)
- ci (cubitus interruptus)
- clu (clueless)
- Fsn (F-box synaptic protein)
- fu (fused)
- GstO2 (Glutathione S transferase O2)
- gus (gustavus)
- hpo (hippo)
- Nedd4 (Nedd4)
- nopo (no poles)
- park (parkin)
- Pink1 (PTEN-induced putative kinase 1)
- poe (purity of essence)
- PolH (DNA polymerase eta)
- ref(2)P (refractory to sigma P)
- rl (rolled)
- slmb (supernumerary limbs)
- Smurf (SMAD specific E3 ubiquitin protein ligase)
- Usp47 (Ubiquitin specific protease 47)
